Set: BL285 (RFC5)
Species: Homo sapiens
Database: Harmonizome dataset NURSA Protein Complexes
Set type: protein complex
Association: protein-protein complex associations by identification of protein in complex recovered using IP-MS
Measurement: protein complex by immuno-precipitation followed by mass spectrometry

Genes (359):
ACTC1, ACTG1, ACTL6A, AIP, ALYREF, ANAPC1, ANAPC5, ARHGEF2, ARID2, ATAD5, BABAM2, BANF1, BCAS2, BRD3, BRD4, BYSL, C15orf40, CAPRIN1, CBX8, CCNH, CCT2, CCT5, CCT6A, CDC5L, CDK9,
CDSN, CEP170, CETN2, CHTF18, CHTF8, CIRBP, CKAP5, CLTC, COLGALT1, CPSF1, CPSF7, CSTA, DAG1, DCTD, DDB1, DDX17, DDX21, DDX23, DDX3X, DDX3Y, DDX46, DDX5, DDX50, DHX15, DHX9,
DIDO1, DSCC1, DSG1, DSP, DYNC1H1, EBNA1BP2, EEF1A1, EEF1A2, EEF1D, EEF1G, EFTUD2, EHMT1, EIF2B3, EIF2B4, EIF2S1, EIF2S2, EIF2S3, EIF5B, EMG1, EPB41L2, EPRS1, ERCC5, EWSR1, EXO1, EXOSC10,
EXOSC4, EXOSC6, FHL3, FIP1L1, FLNA, FMNL1, FUS, G3BP1, GATAD2A, GATAD2B, GOLGA3, GTF2I, GTF3C1, H1-1, H1-10, H1-3, H2AC18, H2AC25, H2AC8, H2BC1, H2BC10, H2BC21, H4C16, H4C4, HCFC1,
HDAC1, HLTF, HNRNPA0, HNRNPA1, HNRNPA2B1, HNRNPAB, HNRNPD, HNRNPF, HNRNPH2, HNRNPK, HNRNPM, HNRNPR, HNRNPU, HNRNPUL2, HSP90AA1, HSP90AB1, HSP90B1, HSPA1B, HSPA1L, HSPA5, HSPA6, HSPA8, HSPA9, HSPB1, HUS1,
IARS1, IGFBP3, ILF2, IQGAP1, KARS1, KHDRBS1, KIF7, KIFC1, LMNA, LOX, LUC7L, MAD1L1, MAGED2, MAP2K2, MAP4, MAP7, MATR3, MDC1, MED23, MKI67, MNX1, MORC2, MTA2, MTREX, MUC16,
MYBBP1A, MYH9, NAP1L4, NCOR1, NDRG1, NHP2, NMT2, NOLC1, NONO, NPM1, NUCLEOLIN, NUDT21, NUMA1, ORC6, PARP1, PBRM1, PC, PCBP1, PCBP2, PCNA, PLAC1, PNO1, POLDIP3, POLE, POLE2,
POLE3, POLE4, POLR1G, POLR2H, PPARGC1B, PPIL2, PPP1CC, PRC1, PRDX1, PRDX2, PRKDC, PRPF19, PRPF3, PRPF40A, PRPF6, PRPF8, PRRC2C, PSIP1, PSPC1, PTBP1, PUF60, PWP2, PYM1, RACGAP1, RAD17,
RAD23B, RAD50, RBBP4, RBBP5, RBM14, RBM25, RBM3, RBM39, RBMXL1, REM2, RFC1, RFC2, RFC3, RFC4, RFC5, RFX7, RIF1, RPA1, RPA2, RPA3, RPL10, RPL10A, RPL11, RPL12, RPL13,
RPL13A, RPL15, RPL17P39, RPL18, RPL19, RPL21, RPL22, RPL23A, RPL26, RPL27, RPL27A, RPL28, RPL29, RPL31, RPL34, RPL35, RPL36, RPL4, RPL5, RPL6, RPL7, RPL7A, RPL8, RPL9, RPLP0,
RPLP1, RPLP2, RPS11, RPS13, RPS14, RPS16, RPS17, RPS18, RPS19, RPS2, RPS23, RPS24, RPS25, RPS27A, RPS3, RPS3A, RPS4X, RPS4Y1, RPS6, RPS7, RPS8, RPS9, RRP12, RUVBL1, RUVBL2,
S100A9, SCAF11, SCAF4, SEC16A, SEPTIN10, SEPTIN2, SEPTIN7, SEPTIN9, SET, SF3B3, SFPQ, SLAIN2, SLTM, SMARCA1, SMARCA4, SMARCA5, SMARCC2, SMARCE1, SMC1A, SMC3, SNRNP200, SNRPA1, SNRPB2, SNRPD1, SP1,
SPEN, SQSTM1, SRP14, SRRM2, SSRP1, SUGP2, SUPT16H, SYMPK, SYNCRIP, TACC1, TACC3, TAF9, TARDBP, TBC1D15, TBL1XR1, TBL3, TCOF1, TERF2IP, TJP2, TMPO, TMX2, TOP1, TOP2A, TOP2B, TOPBP1,
TOX4, TPR, TRIM21, TRIM28, TRMT112, TRRAP, TUBA1B, TUBA1C, TUBA3E, TUBA4A, TUBA8, TUBB, TUBB3, TUBB4B, U2AF1, U2AF2, UBR5, UBTF, VCP, VIM, WDR33, WDR36, WDR82, WIZ, XRCC1,
XRCC5, XRCC6, YWHAB, ZC3H18, ZC3H4, ZFC3H1, ZFR, ZNF148, ZNF318
